IGDCC3
Homo sapiens, miEAA, miRTarBase mature

microRNAs (34):
hsa-miR-106b-5p hsa-miR-2681-5p hsa-miR-302c-3p hsa-miR-3140-3p hsa-miR-324-5p hsa-miR-3664-5p hsa-miR-378a-3p hsa-miR-378b hsa-miR-378c hsa-miR-378d hsa-miR-378e hsa-miR-378f hsa-miR-378h hsa-miR-378i hsa-miR-3937 hsa-miR-3945 hsa-miR-422a hsa-miR-4253 hsa-miR-4326 hsa-miR-4638-3p hsa-miR-4714-5p hsa-miR-4731-5p hsa-miR-483-5p hsa-miR-514a-5p hsa-miR-518c-5p
hsa-miR-520f-3p hsa-miR-5589-5p hsa-miR-561-5p hsa-miR-6072 hsa-miR-670-3p hsa-miR-6729-3p hsa-miR-6830-5p hsa-miR-6862-5p hsa-miR-6891-3p
